Organism: Homo sapiens
Source: Harmonizome dataset Pathway Commons Protein-Protein Interactions
Set type: interacting protein
Association: protein-protein associations from low-throughput or high-throughput protein-protein interaction data
Measurement: association by data aggregation

Genes (775):
DCAF10, DYNC1LI1, SNRNP200, ERP29, HNRNPDL, PSME4, RELA, RFC3, CPS1, MAPKAP1, PPP2R1B, POLE, SYK, TMED10, RPS8, NDUFA5, RAB11B, PRKAG1, IRS4, PLOD1, PIM1, EIF3A, RPL5, S100A9, TPR,
FLNA, NFKB1, NUP133, NAT10, STK10, DNAJB6, GSK3A, ATP2A2, SPTBN1, PSMD6, TGM3, DSG1, PTGES2, RPL23, SIK2, RPN2, LGALS3BP, HNRNPA0, DDX5, TNKS2, HNRNPC, UBE2D1, MOGS, GNL3, DYNC1I2,
SMAD1, PSMD4, EPPK1, RPL10, BCR, KLHL12, STAU1, PSMD2, RPP30, RPL22, MAP3K11, GSK3B, EIF3C, CDK1, POLR2A, CALR, XRCC5, AIMP2, KRT5, PSMD1, RPL3, ALDH3A2, EPB41L1, SPTAN1, PLOD3,
DIMT1, ALDOA, PPP2CA, IQGAP2, PSMD10, HSP90AA1, KRT6A, DDB1, ATP5F1C, NUP188, UBE2E1, SKP2, NOP53, CRBN, CFL1, FLNB, APC, ILF2, AIFM1, TRIM28, DDX21, NDUFS1, RPS6KA1, PSMC4, GCDH,
PTK2B, PPIA, SLC25A13, KRT4, NUP50, RPL15, TMPO, TUBA1B, SLX1B, DYNC1H1, YBEY, HUWE1, MRE11, HSPD1, SUFU, EIF3H, HDAC2, ARFGEF2, RPLP1, LIMA1, MUS81, NME2, RPL23A, TRAP1, MYL6,
PRICKLE1, ARG1, YWHAQ, P3H1, SQSTM1, KRT19, MCRS1, RPS14, CCNA1, NOP2, EWSR1, RPS11, IGF2BP1, RPS3A, MAPK8, IDS, DSC1, PRDX4, RPS29, ALYREF, YY1, HNRNPD, RPL11, SYAP1, NACA,
H2BC13, RPS7, RPSA, PSMC6, REL, DNAJC13, NEK9, AKAP8, ETFA, VAT1, CDC26, SLX4IP, DHX15, DDX3X, MSH2, HIGD1A, COPA, RPS6KA6, KARS1, ANXA1, TUBB4B, SEM1, KRT1, IDH3A, DPM1,
BAG3, COPG1, PLK1, DLAT, SARS1, PSMD11, PSMD7, GAPDH, RNGTT, PHB1, P4HB, ABCB7, PRKCA, EIF4ENIF1, SSR4, CAD, YWHAZ, TOR1A, UBC, ASS1, PTPN14, KRT16, NQO2, CAMK2G, EXOSC10,
KTN1, RPL27, HSD17B10, HSPB1, MYO9A, TBKBP1, RRBP1, SLC25A1, NUCLEOLIN, SMARCC1, TNK2, PRKACA, CKAP4, POLR1C, PRPF8, EP400, XPO5, SLC25A12, IPO9, YWHAB, TMED2, MLEC, CDC16, OAT, ELOB,
RPL37A, VPS35, UBE3C, TERF2IP, PDIA4, H4C6, TERF2, EEF2, ECPAS, LDHB, ANAPC1, PDCD6, PPP2R5A, PSMB10, TSPYL1, DSP, RPL18, CSE1L, PPP2R5E, HNRNPM, CLU, S100A8, PSMA6, STRAP, KRT2,
UCHL5, RPS6KA4, PSMA2, CAPRIN1, TNKS, RAF1, HNRNPA3, BTRC, IRAK1, CCT5, TUBGCP2, PSMD5, RANGAP1, NFRKB, ANAPC10, RFC2, TAGLN2, ANAPC7, SMARCA5, HLA-C, UBB, UBR2, EEF1G, UBE2C, USP9X,
ARL1, CDC23, RPS20, NPM1, PSMD3, MYO5C, XPOT, PSMC2, CCT4, RPS24, ABCD3, POMP, TOP1, RPL12, RPS16, ANP32A, GAK, HEXA, KRT78, INO80D, ABHD10, PSMB8, MYC, NSUN2, PSMB7,
CCT8, ERCC3, DHX9, SEC61A1, H2AX, P4HA2, NDUFS3, TNPO1, RUVBL1, DARS1, HECW1, TTC27, HSPA5, RMDN1, AHNAK, HYOU1, SURF4, HSP90AB1, RAD23A, RPS9, MELK, PCK1, PSMD9, NUMA1, PSME3,
IDH3G, HASPIN, ATP1A1, YWHAE, DNAJA3, CDC20, EFTUD2, RPS15A, FLII, ACOX1, GLB1, LAMB2, TUBA1C, CAMK2D, STK3, TEX10, PKM, SSBP1, SMC4, ALB, CFTR, PSMC3, RPP38, ATP5MF, HIBCH,
KIF5B, CHD4, PIGK, PRDX1, SUMF2, CEPT1, PSMA7, MAPK14, MARK4, PSMA3, ANXA2, RPL19, SERBP1, SNRPD2, PPP2CB, RPS23, COPE, CLTC, CMBL, MSN, HSPH1, DDX52, PSMB9, ATP5F1B, LYZ,
CAT, CCN1, AP2B1, RPL7, MYBBP1A, AKAP8L, PPT1, EME1, KRT7, ERCC4, PABPC1, HDAC1, KPNA2, AP2M1, RNF146, RPS28, ACTR8, FAM120A, RPL35A, GSN, DDX1, EIF2S2, BMP2K, ANAPC2, HSPA8,
TRMT1L, HSD17B4, GCN1, INO80C, ALDH18A1, UBA52, SOD2, YWHAG, USP14, PUF60, MARS1, HNRNPU, EIF3E, RPS18, PRKAA1, ELP1, INO80E, ANAPC11, MSH3, TP53BP1, ULK3, ACACA, HMGB1, SPTLC1, COPB1,
CCT7, MRPS22, AAK1, RPL18A, CSNK1A1, SMC2, BUB3, SUCLG1, PRKCD, TOR1B, EPRS1, TANK, RACK1, EIF3B, SUB1, KRT77, U2SURP, KRT10, PRPF19, ILF3, MRPS34, PRKAB1, PRKCSH, PGK1, ALDH1B1,
USP7, KRT6B, AXIN1, XRN1, GOLGB1, TUBB1, HNRNPA2B1, FANCD2, SF3B3, EIF3I, BTF3, AMER1, GTF3C2, DYNLL1, STK4, CHMP2A, PSMG3, PPP2R5C, CALCOCO2, PABPC4, PPP2R1A, LONP1, HSPA1L, POFUT1, RPS4X,
MAX, TKT, IKBKE, ERCC1, HNRNPR, CALM1, MSI2, EIF4A1, GYS1, ARHGEF2, KRT8, RPL13A, PPP2R5D, VCP, RPS21, CCNA2, ACTN4, GPRC5A, RPS2, INO80, PSMD13, OAZ2, MARK3, ATP5F1A, HADHB,
PSMB6, PRMT1, ZNF121, UPF1, RPL4, RPS6KA3, HACD3, XRCC6, RPS6, NUB1, PARP1, GEMIN4, IQGAP1, ITCH, FKBP10, MYH9, ACTL6A, PCBP1, RPL13, DDB2, HACL2, CUL5, MARK2, ASAH1, MAP1B,
PRKDC, TNIK, XPO1, DLST, PSMA5, AASS, RPS13, RPS12, RPS26, LRPPRC, KPNB1, C1QBP, SLC25A6, DDX20, EEF1B2, COPB2, PDIA6, UBD, TXNDC12, HSPA9, EIF3L, TRRAP, KPNA1, FBL, IGF2BP3,
SQOR, TUBA4A, CDK3, CCT3, SHOC2, HSPA4, BUB1B, BCAP31, RPLP2, HSP90B1, FBXW8, PRDX6, SKP1, HDAC6, TNK1, LARP4B, ACOT8, SPR, HSPA2, RPS3, SRPK1, KRT15, KRT17, SYNCRIP, SRP14,
SFPQ, HELLS, TCP1, SLX4, SRP9, PSMA4, TFPT, GTF2I, POLR2B, AIMP1, RARS1, RBX1, PSMD12, CUL3, MCM7, RPL6, IPO7, COPG2, PRKAG2, NDUFS2, FUS, PPP2R5B, JUP, RPS19, OAZ3,
HSPA1B, CAVIN1, FBXO22, RPS5, TUBB, RPL30, ZNF281, IPO13, KRT80, GTF3C4, EZR, PPP1CA, PRPF6, LARS1, QARS, RPS27, HNRNPK, HNRNPH1, CHTF18, SGPL1, GTF3C3, LMNA, PELO, AZI2, DYNC1LI2,
P4HA1, FBXW7, DDR1, PGAM5, CKS1B, TOP2A, PSMD8, EIF3G, ERO1A, ANAPC5, AKT1, ARF4, PKN2, DNAJA2, IQGAP3, GLI3, KRT13, TRAF6, YBX1, CAMK1D, TXNDC5, RFC5, HRNR, MSH6, RPL17,
SLIT2, HNRNPL, RPL10A, IARS1, NUP153, CTSD, PPP6C, PRKAB2, SIK3, SMURF2, PLEC, GRWD1, ADRM1, NONO, GTF3C1, PSMB2, SF3A1, SF3B4, GID8, RPL7A, APP, PSMB1, PSMA1, CCNE1, TBK1,
DDOST, MAD2L1, RPL14, RPS25, MATR3, HNRNPF, RUVBL2, CAMKK2, POLR1A, FER, NAXE, OAZ1, NAP1L1, CCT6A, RPL8, PRKN, PNMA2, HNRNPAB, ACTR5, RAN, KRT9, HNRNPH3, NUMB, ENO1, CHLSN,
IDH3B, PSMA8, PEF1, NDUFA8, RBBP7, SF3B2, CUL1, KRT14, INO80B, PSMB5, HLA-B, RPLP0, PSMC5, CDC27, MMS19, PKN1, IQCB1, TMED9, RPS10, POLD1, PSMD14, EEF1A1, PPL, MDN1, SNRPD3,
KRT18, SLC25A11, RNH1, IPO4, HNRNPA1, FZR1, ANXA5, EIF3D, PSMC1, CCT2, GEMIN5, AURKB, SF3B1, PRDX3, MYO9B, ELOC, TUBG1, MVP, PSMB3, NOP56, RPL27A, RPL31, AP2A1, RPS27A, AURKA,
CDK2, EIF4G1, IGF2BP2, KPNA4, LARP1, FLG2, CCNE2, ELAVL1, CSNK2A1, RANBP2, RPL24, ANAPC4, GANAB, FASN, RPN1, S100A4, PDPK1, EEF1D, DCD, LRRC1, NUAK1, PCBP2, WDR77, TFG, PRKAA2

Gene list: PSMB4
proteasome (prosome, macropain) subunit, beta type, 4. The proteasome is a multicatalytic proteinase complex with a highly ordered ring-shaped 20S core structure. The core structure is composed of 4 rings of 28 non-identical subunits; 2 rings are composed of 7 alpha subunits and 2 rings are composed of 7 beta subunits. Proteasomes are distributed throughout eukaryotic cells at a high concentration and cleave peptides in an ATP/ubiquitin-dependent process in a non-lysosomal pathway. An essential function of a modified proteasome, the immunoproteasome, is the processing of class I MHC peptides. This gene encodes a member of the proteasome B-type family, also known as the T1B family, that is a 20S core beta subunit. [provided by RefSeq, Jul 2008] (NCBI Entrez Gene Database, 5692)
Link: http://www.ncbi.nlm.nih.gov/gene/5692
